Disease: subacute sclerosing panencephalitis
Species: Xenopus laevis
Database: Alliance of Genome Resources disease annotations
Description: A viral encephalitis that has material basis in persistent central nervous system infection of the wild-type measles virus (Morbillivirus hominis) characterized by onset of personality or behavioral changes and intellectual deterioriation years after initial infection, followed by progressive decline in motor function, akinetic mutism or coma, and death. Higher incidence or shorter latency periods may be observed in those initially infected under the age of 2 or in cases of intrafamilial transmission.
Identifier: DOID:8970
Synonyms: Dawson's encephalitis; Dawson's inclusion body encephalitis; inclusion body encephalitis, measles; SSPE; subacute sclerosing leukoencephalitis; subacute sclerosing leukoencephalopathy
Parent terms: is a viral encephalitis; is a measles; is a Slow Virus Diseases
Child terms with annotated genes: Nasu-Hakola disease (2)
Evidence codes: IEA electronic annotation

Associated genes (1):
- ace.L (angiotensin I converting enzyme L homeolog): implicated via orthology, IEA based on ACE (Hsa)

Further genes annotated to more specific terms (2):
tyrobp.L, tyrobp.S
